Organism: Homo sapiens
Source: ChEA3 tissue library, skin
Content: genes co-expressed with the factor in samples of this tissue

Co-expressed genes (300):
GPLD1 ZBTB20 ZNF333 PCNX2 CD3G ZNF66 LRRC37A C16orf54 KLLN TRIM72 DPP6 EFR3B SLC25A48 FBXL17 HMGN1P14 SULT1A1 GBP1P1 SUZ12P1 SCUBE1 CDKL1 GDPGP1 CELF4 GPR35 RPS3AP46 CNKSR2
LMO3 CACNA1A MS4A2 EMX2 DOK2 PCDHB1 PPIL6 PGBD4 RP4-569D19.5 CELF5 LRRC4C GCM1 ADRB1 SERAC1 PPM1N RREB1 NOVA1 GRIA4 SFI1 ZNF268 PCDH17 RPS2P45 SYCP3 MTHFD2P1 CSF2RA
HES7 MYO3B DLX6 CTC1 RNASEH2B ARIH1 RIC3 DAAM1 LLNLF-187D8.1 RHD GNPTAB TBR1 PCSK6 MIR9-1HG HTATSF1P1 KCNMB1 RP11-93O17.2 RP11-451G4.2 FAM110D ABC7-42418200C9.1 MMACHC PPIAL4G NIFKP4 TMC5 AC091493.1
SLITRK4 ARHGAP44 PDGFA GPR85 TNRC6B USF1 AFMID CTD-2062F14.2 ALG14 RP5-994D16.11 PPARA RPGRIP1 HNRNPA1P54 FOXB1 CACNA1E ZSWIM1 BCDIN3D SIAE STK31 ZNF688 UBTFL9 ZNF320 KCNJ3 RP11-113I24.1 STAG2
MDGA2 PAK3 SYT12 MIA2 EMCN ZNF414 NFATC3 HINT3 PIAS2 POU2F3 ANKS4B TRIM41 SHOX CD47 PDE11A HIF3A PIGX LYPD4 DAW1 CNR2 RP11-43P5.1 PAK5 AMER3 AC008686.1 CFAP157
ELAVL3 ZNF483 CHST5 ANK3 INTS6 NOL4 AC004386.4 MYOG FGF8 DCUN1D3 SLC60A2P1 RSRC1 FMR1 RP5-928E24.4 PCDHGB6 HOOK3 IL1RAPL1 ZNF397 MS4A10 KCNJ15 STARD9 GPATCH2 CRB1 EMP2 PTGIR
ZNF578 ZNF26 TET2 RP11-350G24.2 ADNP OPRK1 RAB12 HNF1B MYO9A H2BC26 NEUROD1 CNDP1 CACNA1D RP11-628J14.1 SLC26A4 P2RY13 UBN2 MIGA1 SLC16A10 ZNF506 GPALPP1 XKR4 ANKRD13D ZNF70 FAM107A
FGF18 FOXN3 ZNF385D WNT3 FOXP2 RAD54L2 EXPH5 FILIP1 CAMK2B NOX4 SIX3 ZC3H6 ATP8A2 GAB1 PLCE1 TTLL5 MON1B RSKR TFAP4 CCNC RHOXF2B UBTFL11 AC083899.1 BTBD7P1 BTBD9
SPATA4 STXBP4 CCNDBP1 C10orf67 ZNF527 RAB2B ZNG1E SENP2 RP11-820K3.2 RC3H1 ATXN7 ZNF200 RP11-354K4.1 ARHGEF26 ARID1B ZNF891 SAMD3 TFDP2 DNASE1 KBTBD7 ZC2HC1C RAPGEF4 SYNE1 RP11-154D6.2 IGF1
GRM3 PNRC1 ARHGEF12 PER2 ANKRD12 KLHL30 PLXDC2 ZNF264 MARVELD2 DENND4A U2AF1L4 CEP152 BAZ2B PPM1L RP11-1114A5.6 RP11-456J20.2 RP11-503N18.5 MAP3K1 RBPJ ENTPD1 C9orf78 GAN RP11-44M6.3 CNOT6L CYP4A43P
OR8S21P IBA57 RORA NHLRC2 BRWD1 ARID3A CTD-2117L12.3 ATAD2B MRTFB CD226 ADAMTS18 ELK4 DSC1 BRAF SCRG1 RALGAPA1 RP11-93H12.3 CYP4A27P LNPEP ITPR2 CHST12 RP11-484L7.1 FAM234B DSTNP1 MTCO1P20
CTB-55P19.1 CDC42SE1 ATF7IP FBXL20 MAP3K2 ACSF3 ZNF100 GIMAP1 MYCBP2 RP11-130N24.2 TNFSF13B THEMIS ZBTB25 HAUS5 LANCL3 GARNL3 RP11-90P16.2 TMT1A ZNF546 TPH1 RP11-55C6.1 MARVELD3 CTD-2324A24.2 DCLRE1C PDZD2

Transcription factor: ZNF652 (zinc finger protein 652)
